Organism: Bos taurus
Source: Gene Ontology annotations
Aspect: molecular function
Evidence codes: IEA electronic annotation; ISS sequence or structural similarity

Genes annotated directly (1):
- POGLUT1 (protein O-glucosyltransferase 1): enables, IEA; ISS

GO term: EGF-domain serine xylosyltransferase activity
Catalyses the reaction: UDP-alpha-D-xylose + [protein with EGF-like domain]-L-serine = UDP + [protein with EGF-like domain]-3-O-(beta-D-xylosyl)-L-serine.
Identifier: GO:0140562
Parent terms: is a UDP-xylosyltransferase activity
